regulation of glucocorticoid metabolic process
Sus scrofa, Gene Ontology annotations

Any process that modulates the frequency, rate or extent of the chemical reactions and pathways involving glucocorticoids.

Identifier: GO:0031943
Synonyms: regulation of glucocorticoid metabolism
Parent terms: is a regulation of steroid metabolic process; is a regulation of hormone metabolic process
Regulates: regulates glucocorticoid metabolic process
Child terms with annotated genes: regulation of glucocorticoid biosynthetic process (5)
Aspect: biological process
Evidence codes: IEA electronic annotation

Genes annotated directly (1):
- STUB1 (STIP1 homology and U-box containing protein 1): involved in, IEA

Further genes annotated to more specific terms (5):
- H6PD (hexose-6-phosphate dehydrogenase/glucose 1-dehydrogenase)
- BMP2 (bone morphogenetic protein 2)
- DGKQ (diacylglycerol kinase theta)
- MC2R (melanocortin 2 receptor)
- F1RTW1
